GO term: pre-mRNA binding
Species: Saccharomyces cerevisiae S288C
Database: Gene Ontology annotations
Description: Binding to a pre-messenger RNA (pre-mRNA), an intermediate molecule between DNA and protein that may contain introns and, at least in part, encodes one or more proteins. Introns are removed from pre-mRNA to form a mRNA molecule.
Identifier: GO:0036002
Parent terms: is a RNA binding
Child terms with annotated genes: pre-mRNA 5'-splice site binding (8); pre-mRNA 3'-splice site binding (2); pre-mRNA branch point binding (3); pre-mRNA intronic binding (4)
Aspect: molecular function
Evidence codes: IBA biological aspect of ancestor; IDA direct assay; IMP mutant phenotype; IPI physical interaction; NAS non-traceable author statement

Genes annotated directly (3):
- ECM2 (Pre-mRNA-splicing factor ECM2): enables, IBA
- CWC2 (active spliceosome conformation promoter CWC2): enables, IDA PMID:19435883; IDA PMID:22246180; IBA
- MPE1 (cleavage polyadenylation factor subunit MPE1): enables, IDA PMID:25135474; IMP PMID:25135474; IDA (part of termination of RNA polymerase II transcription; occurs in nucleus) PMID:35584695

Complexes and other annotated entities (2):
- Nonsense-mediated decay complex: enables, NAS PMID:9032286
- RES complex: enables, IPI PMID:15565172

Further genes annotated to more specific terms (15):
- SNR7-L (ncRNA)
- PET54 (Pet54p)
- MSL5 (mRNA splicing protein MSL5)
- MUD2 (Mud2p)
- SNR7-S (ncRNA)
- SNR19 (ncRNA)
- YHC1 (Yhc1p)
- PRP39 (Prp39p)
- LSR1 (ncRNA)
- RPL7B (60S ribosomal protein uL30 RPL7B)
- SLU7 (mRNA splicing protein SLU7)
- PRP42 (mRNA splicing protein PRP42)
- NAM2 (leucine--tRNA ligase NAM2)
- RPL30 (60S ribosomal protein eL30 RPL30)
- PRP8 (U4/U6-U5 snRNP complex subunit PRP8)
